amyloid precursor protein metabolic process
Xenopus laevis, Gene Ontology annotations

The chemical reactions and pathways involving amyloid precursor protein (APP), the precursor of amyloid-beta, a glycoprotein associated with Alzheimer's disease.

Identifier: GO:0042982
Synonyms: amyloid precursor protein metabolism; APP metabolic process; APP metabolism
Parent terms: is a protein metabolic process
Child terms with annotated genes: amyloid precursor protein catabolic process (2)
Aspect: biological process
Evidence codes: ISS sequence or structural similarity

Genes annotated directly (1):
- psen1.L (presenilin 1 L homeolog): acts upstream of or within, ISS

Further genes annotated to more specific terms (1):
psen2.S
